GO term: primary sex determination
Species: Homo sapiens
Database: Gene Ontology annotations
Description: The sex determination process that results in the initial specification of sexual status of an individual organism.
Identifier: GO:0007538
Parent terms: is a sex determination; part of multicellular organism development
Child terms with annotated genes: primary sex determination, germ-line (1)
Aspect: biological process
Evidence codes: TAS traceable author statement

Genes annotated directly (1):
- NR5A1 (nuclear receptor subfamily 5 group A member 1): involved in, TAS PMID:9590178

Further genes annotated to more specific terms (1):
SOX9
